GO term: heparin proteoglycan metabolic process
Species: Macaca mulatta
Database: Gene Ontology annotations
Description: The chemical reactions and pathways involving heparin proteoglycans, which consist of a core protein linked to a heparin glycosaminoglycan. The heparin chain is composed of the repeating disaccharide unit beta-(1,4)-N-acetyl-D-glucosamine-alpha-(1,4)-hexuronic acid, the former being either sulfated or deacetylated on its amino group as well as sulfated on one of its hydroxyl groups, and the latter being e a mixture of sulfated and nonsulfated D-glucuronic and L-iduronic acids. Heparin is similar to heparan sulfate but it contains more N-sulfate and O-sulfate groups. Heparin proteoglycans are stored selectively in the secretory granules of mammalian mast cells.
Identifier: GO:0030202
Synonyms: heparin metabolism
Parent terms: is a proteoglycan metabolic process
Child terms with annotated genes: heparin proteoglycan biosynthetic process (7); heparin proteoglycan catabolic process (1)
Aspect: biological process
Evidence codes: IBA biological aspect of ancestor; IEA electronic annotation

Genes annotated directly (2):
- NAGLU (N-acetyl-alpha-glucosaminidase): involved in, IBA
- HPSE (heparanase): involved in, IEA

Further genes annotated to more specific terms (8):
- IDUA (alpha-L-iduronidase)
- NDST3 (N-deacetylase and N-sulfotransferase 3)
- SLC10A7 (solute carrier family 10 member 7)
- NDST2 (N-deacetylase and N-sulfotransferase 2)
- GLCE (glucuronic acid epimerase)
- NDST4 (N-deacetylase and N-sulfotransferase 4)
- ANGPT1 (angiopoietin 1)
- NDST1 (N-deacetylase and N-sulfotransferase 1)
